FLUOXETINE HYDROCHLORIDE
Homo sapiens, DGIdb

Targets (27):
- NOS2 (nitric oxide synthase 2): NCI
- SLC6A4 (solute carrier family 6 member 4): inhibitor; ChEMBL, GuideToPharmacology, NCI, TEND, TTD, TdgClinicalTrial
- HTR4 (5-hydroxytryptamine receptor 4): NCI
- ACE (angiotensin I converting enzyme): PharmGKB
- HTR7 (5-hydroxytryptamine receptor 7): PharmGKB
- PPP1R1B (protein phosphatase 1 regulatory inhibitor subunit 1B): NCI
- HTR2B (5-hydroxytryptamine receptor 2B): inhibitor; GuideToPharmacology
- SLC29A4 (solute carrier family 29 member 4): inhibitor; GuideToPharmacology
- ATXN2 (ataxin 2): DTC
- KCNH2 (potassium voltage-gated channel subfamily H member 2): DTC, PharmGKB
- DRD1 (dopamine receptor D1): DTC
- ANO1 (anoctamin 1): blocker; GuideToPharmacology
- HTR2A (5-hydroxytryptamine receptor 2A): TdgClinicalTrial
- CRHR1 (corticotropin releasing hormone receptor 1): PharmGKB
- SERPINE1 (serpin family E member 1): PharmGKB
- SLCO1B1 (solute carrier organic anion transporter family member 1B1): PharmGKB
- GSK3B (glycogen synthase kinase 3 beta): PharmGKB
- PPARD (peroxisome proliferator activated receptor delta): DTC
- CYP1A2 (cytochrome P450 family 1 subfamily A member 2): DTC
- REEP5 (receptor accessory protein 5): PharmGKB
- IGF2 (insulin like growth factor 2): NCI
- CYP3A4 (cytochrome P450 family 3 subfamily A member 4): DTC
- AANAT (aralkylamine N-acetyltransferase): NCI
- SRP19 (signal recognition particle 19): PharmGKB
- HTR1B (5-hydroxytryptamine receptor 1B): PharmGKB
- CYP2D6 (cytochrome P450 family 2 subfamily D member 6 (gene/pseudogene)): DTC, FDA
- AR (androgen receptor): DTC
